Organism: Schizosaccharomyces pombe
Source: Gene Ontology annotations
Aspect: cellular component
Evidence codes: IBA biological aspect of ancestor; IC inferred by curator; IDA direct assay; IEA electronic annotation; ISS sequence or structural similarity; NAS non-traceable author statement

Genes annotated directly (8):
- bet5 (TRAPP complex subunit Bet5): is active in, NAS
- cog3 (COG complex subunit Cog3): located in, IEA
- gos1 (SNARE protein Gos1): located in, IEA
- sec24 (coincidence detector Sec24/Sfb2 subunit): is active in, IDA (existence overlaps mitotic interphase) PMID:18184749
- sed5 (SNARE protein Sed5): is active in, ISS
- trs120 (TRAPP complex subunit Trs120): is active in, NAS
- trs130 (TRAPP complex subunit Trs130): is active in, NAS
- trs20 (TRAPP complex subunit Trs20): is active in, IC

Genes annotated directly: is active in, IBA (4):
- erd2 (HDEL receptor)
- grx3 (CIA machinery monothiol glutaredoxin Grx3)
- pet3 (phosphoenolpyruvate transmembrane transporter Pet3)
- trs33 (TRAPP complex subunit Trs33)

Further genes annotated to more specific terms (5):
bet3 imt1 imt2 imt3 svf1

GO term: cis-Golgi network
The network of interconnected tubular and cisternal structures located at the convex side of the Golgi apparatus, which abuts the endoplasmic reticulum.
Identifier: GO:0005801
Synonyms: cis Golgi network
Parent terms: is a intracellular membrane-bounded organelle; part of Golgi apparatus
Child terms with annotated genes: cis-Golgi network membrane (5)
